Gene set: nucleoside diphosphate phosphatase activity
Species: Homo sapiens
Database: Harmonizome dataset GO Molecular Function Annotations 2025
Link: http://amigo.geneontology.org/amigo/term/GO:0017110
Set type: molecular function
Association: gene-molecular function associations from curated gene annotations
Measurement: association by literature curation

Genes (15):
- CANT1 (calcium activated nucleotidase 1)
- ENTPD3 (ectonucleoside triphosphate diphosphohydrolase 3)
- NUDT18 (nudix hydrolase 18)
- ENTPD8 (ectonucleoside triphosphate diphosphohydrolase 8)
- ENTPD5 (ectonucleoside triphosphate diphosphohydrolase 5)
- ENTPD1 (ectonucleoside triphosphate diphosphohydrolase 1)
- SLC25A42 (solute carrier family 25 member 42)
- NUDT16 (nudix hydrolase 16)
- ENTPD2 (ectonucleoside triphosphate diphosphohydrolase 2)
- ENTPD7 (ectonucleoside triphosphate diphosphohydrolase 7)
- NUDT5 (nudix hydrolase 5)
- ENTPD6 (ectonucleoside triphosphate diphosphohydrolase 6)
- NUDT15 (nudix hydrolase 15)
- GBP1 (guanylate binding protein 1)
- ENTPD4 (ectonucleoside triphosphate diphosphohydrolase 4)
